# NIK deficiency

Organism: Homo sapiens
Source: GenCC gene-disease validity submissions

Genes (1):
- MAP3K14 (mitogen-activated protein kinase kinase kinase 14): moderate (autosomal recessive, ClinGen) PMID:10319865 PMID:15084608; supportive (autosomal recessive, Orphanet) PMID:25406581; strong (autosomal recessive, PanelApp Australia) PMID:10319865 PMID:11238593

Identifier: MONDO:0018642
